HOXD11
Homo sapiens, miEAA, NPInter mature

microRNAs (21):
hsa-miR-1224-3p hsa-miR-141-3p hsa-miR-151a-3p hsa-miR-151b hsa-miR-185-3p hsa-miR-193b-3p hsa-miR-200a-5p hsa-miR-219a-5p hsa-miR-3184-3p hsa-miR-324-3p hsa-miR-376a-3p hsa-miR-376b-3p hsa-miR-423-5p hsa-miR-4306 hsa-miR-449a hsa-miR-449b-3p hsa-miR-4644 hsa-miR-485-3p hsa-miR-539-3p hsa-miR-582-3p hsa-miR-744-3p
